Organism: Drosophila melanogaster
Source: Alliance of Genome Resources disease annotations
Evidence codes: IEA electronic annotation

Associated genes (3):
- bin (biniou): implicated via orthology, IEA based on FOXF1 (Hsa), Foxf1 (Mmu)
- Nos (Nitric oxide synthase): implicated via orthology, IEA based on Nos3 (Mmu)
- Pten (Phosphatase and tensin homolog): implicated via orthology, IEA based on Pten (Mmu)

Disease: persistent fetal circulation syndrome
A syndrome of persistent PULMONARY HYPERTENSION in the newborn infant (INFANT, NEWBORN) without demonstrable HEART DISEASES. This neonatal condition can be caused by severe pulmonary vasoconstriction (reactive type), hypertrophy of pulmonary arterial muscle (hypertrophic type), or abnormally developed pulmonary arterioles (hypoplastic type). The newborn patient exhibits CYANOSIS and ACIDOSIS due to the persistence of fetal circulatory pattern of right-to-left shunting of blood through a patent ductus arteriosus (DUCTUS ARTERIOSUS, PATENT) and at times a patent foramen ovale (FORAMEN OVALE, PATENT).
Identifier: DOID:13042
Synonyms: ACD MPV; ACDMPV; alveolar capillary dysplasia; alveolar capillary dysplasia with misalignment of pulmonary veins; Alveolar Capillary Dysplasia With Misalignment Of Pulmonary Veins And Other Congenital Anomalies; ALVEOLAR CAPILLARY DYSPLASIA WITH PULMONARY VENOUS MISALIGNMENT
Parent terms: is a syndrome; is a pulmonary hypertension; is a Infant, Newborn, Diseases
